regulation of intracellular mRNA localization
Homo sapiens, Gene Ontology annotations

Any process that modulates the frequency, rate or extent of intracellular mRNA localization.

Identifier: GO:1904580
Synonyms: regulation of establishment and maintenance of intracellular RNA localization; regulation of intracellular mRNA localisation; regulation of mRNA localization, intracellular
Parent terms: is a regulation of localization
Regulates: regulates intracellular mRNA localization
Child terms with annotated genes: positive regulation of intracellular mRNA localization (3)
Aspect: biological process
Evidence codes: IDA direct assay; IEA electronic annotation; NAS non-traceable author statement

Genes annotated directly (7):
- CRYZL1 (crystallin zeta like 1): involved in, NAS PMID:37267905
- FERRY3 (FERRY endosomal RAB5 effector complex subunit 3): involved in, NAS PMID:37267905
- GATD1 (glutamine amidotransferase class 1 domain containing 1): involved in, NAS PMID:37267905
- HNRNPAB (heterogeneous nuclear ribonucleoprotein A/B): involved in, IEA
- PPP1R21 (protein phosphatase 1 regulatory subunit 21): involved in, NAS PMID:37267905; IDA PMID:37267906
- PUM2 (pumilio RNA binding family member 2): involved in, IEA
- TBCK (TBC1 domain containing kinase): involved in, NAS PMID:37267905

Complexes and other annotated entities (1):
- FERRY RAB5 effector complex: involved in, NAS PMID:37267905

Further genes annotated to more specific terms (3):
- DHX36 (DEAH-box helicase 36)
- ZFP36 (ZFP36 zinc finger CCCH-type)
- ZFP36L1 (ZFP36 like 1 zinc finger CCCH-type)
